voltage-gated calcium channel activity involved in regulation of presynaptic cytosolic calcium levels
Macaca mulatta, Gene Ontology annotations

Regulation of presynaptic cytosolic calcium ion concentrations via the action of voltage-gated calcium ion channels.

Identifier: GO:0099626
Synonyms: voltage-gated calcium channel activity involved in regulation of presynaptic cytosolic calcium levels
Parent terms: is a voltage-gated calcium channel activity involved in regulation of cytosolic calcium levels
Aspect: molecular function
Evidence codes: IEA electronic annotation

Genes annotated directly: enables, IEA (5):
- CACNB2 (calcium voltage-gated channel auxiliary subunit beta 2)
- TSPOAP1 (TSPO associated protein 1)
- CACNB4 (calcium voltage-gated channel auxiliary subunit beta 4)
- CACNA1D (calcium voltage-gated channel subunit alpha1 D)
- CACNA1A (calcium voltage-gated channel subunit alpha1 A)
